microRNA set: GO0071385 cellular response to glucocorticoid stimulus
Species: Homo sapiens
Database: miEAA, miRWalk GO mature

microRNAs (21):
hsa-let-7d-5p, hsa-miR-122-5p, hsa-miR-124-3p, hsa-miR-130a-3p, hsa-miR-130b-3p, hsa-miR-148a-3p, hsa-miR-186-5p, hsa-miR-196a-5p, hsa-miR-197-3p, hsa-miR-19b-3p, hsa-miR-21-5p, hsa-miR-26a-5p, hsa-miR-26b-5p, hsa-miR-30a-5p, hsa-miR-324-5p, hsa-miR-335-5p, hsa-miR-423-5p, hsa-miR-625-5p, hsa-miR-9-5p, hsa-miR-93-5p, hsa-miR-98-5p
